# daunorubicin metabolic process

Organism: Macaca mulatta
Source: Gene Ontology annotations
Aspect: biological process
Evidence codes: IEA electronic annotation

The chemical reactions and pathways involving daunorubicin, a chemotherapeutic of the anthracycline family that is given as a treatment for some types of cancer.

Genes annotated directly: involved in, IEA (6):
LOC106996453, AKR1B1, AKR1A1, LOC711440, AKR7A2, CBR4

Identifier: GO:0044597
Parent terms: is a glycoside metabolic process; is a polyketide metabolic process; is a ketone metabolic process
